primary ovarian insufficiency
Rattus norvegicus, Alliance of Genome Resources disease annotations

An ovarian disease where ovaries do not produce estrogen despite high levels of circulating gonadotropins in women under 40.

Identifier: DOID:5426
Synonyms: gonadotropin resistant ovary syndrome; INHERITED PRIMARY OVARIAN FAILURE; POF; premature ovarian failure; premature ovarian insufficiency; resistant ovary syndrome
Parent terms: is a Primary Ovarian Failure
Child terms with annotated genes: primary ovarian insufficiency 1 (1); primary ovarian insufficiency 2A (1); primary ovarian insufficiency 2B (1); primary ovarian insufficiency 3 (1); primary ovarian insufficiency 5 (1); primary ovarian insufficiency 6 (1); primary ovarian insufficiency 7 (1); primary ovarian insufficiency 8 (1); primary ovarian insufficiency 9 (1); primary ovarian insufficiency 10 (1); primary ovarian insufficiency 11 (1); primary ovarian insufficiency 12 (1); primary ovarian insufficiency 13 (1); primary ovarian insufficiency 14 (1); primary ovarian insufficiency 15 (1); primary ovarian insufficiency 16 (1); primary ovarian insufficiency 17 (1); primary ovarian insufficiency 18 (1); primary ovarian insufficiency 19 (1)
Evidence codes: IEA electronic annotation

Associated genes (50):
- Piwil1 (piwi-like RNA-mediated gene silencing 1): implicated via orthology, IEA based on piwi (Dme)
- Abcc4 (ATP binding cassette subfamily C member 4): implicated via orthology, IEA based on Cftr (Dme)
- Exosc10 (exosome component 10): implicated via orthology, IEA based on Exosc10 (Mmu)
- Dmrtc2 (DMRT-like family C2): implicated via orthology, IEA based on dmrt93B (Dme)
- Dmrtb1 (DMRT-like family B with proline-rich C-terminal, 1): implicated via orthology, IEA based on dmrt93B (Dme)
- Bmp15 (bone morphogenetic protein 15): implicated via orthology, IEA based on BMP15 (Hsa)
- Spata22 (spermatogenesis associated 22): implicated via orthology, IEA based on SPATA22 (Hsa)
- Fancf (FA complementation group F): implicated via orthology, IEA based on Fancf (Mmu)
- Bbs9 (Bardet-Biedl syndrome 9): implicated via orthology, IEA based on BBS9 (Hsa)
- Exo1 (exonuclease 1): implicated via orthology, IEA based on EXO1 (Sce)
- Fanca (FA complementation group A): implicated via orthology, IEA based on FANCA (Hsa)
- Kash5 (KASH domain containing 5): implicated via orthology, IEA based on KASH5 (Hsa)
- Rnf111 (ring finger protein 111): implicated via orthology, IEA based on Rnf111 (Mmu)
- Msh2 (mutS homolog 2): implicated via orthology, IEA based on MSH2 (Sce)
- Vcp (valosin-containing protein): implicated via orthology, IEA based on TER94 (Dme)
- Helq (helicase, POLQ-like): implicated via orthology, IEA based on Helq (Mmu)
- Meiob (meiosis specific with OB-fold): implicated via orthology, IEA based on MEIOB (Hsa)
- Rad51 (RAD51 recombinase): implicated via orthology, IEA based on RAD51 (Sce)
- Mov10 (Mov10 RNA helicase): implicated via orthology, IEA based on armi (Dme)
- Usp17l (ubiquitin specific peptidase 17 like): implicated via orthology, IEA based on scny (Dme)
- Xpo5 (exportin 5): implicated via orthology, IEA based on XPO5 (Hsa)
- Tp63 (tumor protein p63): implicated via orthology, IEA based on TP63 (Hsa)
- Usp42 (ubiquitin specific peptidase 42): implicated via orthology, IEA based on scny (Dme)
- Dmrt1 (doublesex and mab-3 related transcription factor 1): implicated via orthology, IEA based on dmrt93B (Dme)
- Dis3 (DIS3 exosome endoribonuclease and 3'-5' exoribonuclease): implicated via orthology, IEA based on DIS3 (Hsa), DIS3 (Sce), Dis3 (Dme)
- Mov10l1 (Mov10 like RNA helicase 1): implicated via orthology, IEA based on armi (Dme)
- Mrps22 (mitochondrial ribosomal protein S22): implicated via orthology, IEA based on mRpS22 (Dme)
- Msh6 (mutS homolog 6): implicated via orthology, IEA based on MSH6 (Sce)
- Kmt2c (lysine methyltransferase 2C): implicated via orthology, IEA based on trr (Dme)
- Msh4 (mutS homolog 4): implicated via orthology, IEA based on MSH4 (Hsa)
- Piwil4 (piwi-like RNA-mediated gene silencing 4): implicated via orthology, IEA based on piwi (Dme)
- Ctbp1 (C-terminal binding protein 1): implicated via orthology, IEA based on CtBP (Dme)
- Npm1 (nucleophosmin 1): implicated via orthology, IEA based on Nlp (Dme)
- Msh5 (mutS homolog 5): implicated via orthology, IEA based on MSH5 (Sce)
- Polr3h (RNA polymerase III subunit H): implicated via orthology, IEA based on Polr3h (Mmu)
- Npm2 (nucleophosmin/nucleoplasmin 2): implicated via orthology, IEA based on Nlp (Dme)
- Sycp2l (synaptonemal complex protein 2-like): implicated via orthology, IEA based on SYCP2L (Hsa)
- Polg (DNA polymerase gamma, catalytic subunit): implicated via orthology, IEA based on POLG (Hsa)
- Usp36 (ubiquitin specific peptidase 36): implicated via orthology, IEA based on scny (Dme)
- Mlh1 (mutL homolog 1): implicated via orthology, IEA based on MLH1 (Sce)
- Mtch2 (mitochondrial carrier 2): implicated via orthology, IEA based on Mtch (Dme)
- Npm3 (nucleophosmin/nucleoplasmin, 3): implicated via orthology, IEA based on Nlp (Dme)
- Usp17la2 (ubiquitin specific peptidase 17-like a2): implicated via orthology, IEA based on scny (Dme)
- Wdr33 (WD repeat domain 33): implicated via orthology, IEA based on Wdr33 (Dme)
- Ctbp2 (C-terminal binding protein 2): implicated via orthology, IEA based on CtBP (Dme)
- Mtch1 (mitochondrial carrier 1): implicated via orthology, IEA based on Mtch (Dme)
- Mga (MAX dimerization protein MGA): implicated via orthology, IEA based on MGA (Hsa)
- Usp17lh (ubiquitin specific peptidase 17 like H): implicated via orthology, IEA based on scny (Dme)
- Diaph2 (diaphanous-related formin 2): implicated via orthology, IEA based on DIAPH2 (Hsa)
- Dmrtc1a (DMRT-like family C1a): implicated via orthology, IEA based on dmrt93B (Dme)

Further genes annotated to more specific terms (17):
Six6os1, Nr5a1, Hsf2bp, Stag3, Foxl2, Fmr1, Xrcc2, Mcm8, Hfm1, Pof1b, Gdf9, Syce1, Figla, Bnc1, Nobox, Ercc6, Fancm
